Organism: Drosophila melanogaster
Source: Gene Ontology annotations
Aspect: molecular function
Evidence codes: IBA biological aspect of ancestor; IDA direct assay; ISS sequence or structural similarity; NAS non-traceable author statement

Genes annotated directly (7):
- lush (lush): enables, IDA PMID:18585358; IBA
- Obp19a (Odorant-binding protein 19a): enables, IBA
- Obp19d (Odorant-binding protein 19d): enables, NAS PMID:10710312; ISS PMID:7545907
- Obp28a (Odorant-binding protein 28a): enables, ISS PMID:7545907
- Obp69a (Odorant-binding protein 69a): enables, ISS PMID:7545907
- Obp83a (Odorant-binding protein 83a): enables, ISS PMID:7545907
- Obp84a (Odorant-binding protein 84a): enables, ISS PMID:7545907

GO term: pheromone binding
Binding to a pheromone, a substance, or characteristic mixture of substances, that is secreted and released by an organism and detected by a second organism of the same or a closely related species, in which it causes a specific reaction, such as a definite behavioral reaction or a developmental process.
Identifier: GO:0005550
Parent terms: is a odorant binding
